Cell type: Serotonergic neurons, Brain
Species: Homo sapiens
Database: ScType database
Tissue: Brain

Expressed markers (5):
- FEV (FEV transcription factor, ETS family member)
- HTR1A (5-hydroxytryptamine receptor 1A)
- HTR1B (5-hydroxytryptamine receptor 1B)
- SLC6A4 (solute carrier family 6 member 4)
- TPH1 (tryptophan hydroxylase 1)
